Gene list: GOCC_MYOSIN_COMPLEX
Species: Mus musculus
Database: MSigDB 2026.2.Mm, GO cellular component
Description: myosin complex
Exact source: GO:0016459

Members (54):
- Bmf (BCL2 modifying factor)
- Ccdc102a (coiled-coil domain containing 102A)
- Cgn (cingulin)
- Cgnl1 (cingulin-like 1)
- Dynll2 (dynein light chain LC8-type 2)
- Limch1 (LIM and calponin homology domains 1)
- Mlph (melanophilin)
- Myh1 (myosin, heavy polypeptide 1, skeletal muscle, adult)
- Myh10 (myosin, heavy polypeptide 10, non-muscle)
- Myh11 (myosin, heavy polypeptide 11, smooth muscle)
- Myh13 (myosin, heavy polypeptide 13, skeletal muscle)
- Myh14 (myosin, heavy polypeptide 14)
- Myh15 (myosin, heavy chain 15)
- Myh2 (myosin, heavy polypeptide 2, skeletal muscle, adult)
- Myh3 (myosin, heavy polypeptide 3, skeletal muscle, embryonic)
- Myh4 (myosin, heavy polypeptide 4, skeletal muscle)
- Myh6 (myosin, heavy polypeptide 6, cardiac muscle, alpha)
- Myh7 (myosin, heavy polypeptide 7, cardiac muscle, beta)
- Myh7b (myosin, heavy chain 7B, cardiac muscle, beta)
- Myh8 (myosin, heavy polypeptide 8, skeletal muscle, perinatal)
- Myh9 (myosin, heavy polypeptide 9, non-muscle)
- Myl1 (myosin, light polypeptide 1)
- Myl12b (myosin, light chain 12B, regulatory)
- Myl3 (myosin, light polypeptide 3)
- Myl4 (myosin, light polypeptide 4)
- Myl6 (myosin, light polypeptide 6, alkali, smooth muscle and non-muscle)
- Myl6b (myosin, light polypeptide 6B)
- Myl9 (myosin, light polypeptide 9, regulatory)
- Myo10 (myosin X)
- Myo15a (myosin XVA)
- Myo15b (myosin XVB)
- Myo16 (myosin XVI)
- Myo18a (myosin XVIIIA)
- Myo18b (myosin XVIIIb)
- Myo19 (myosin XIX)
- Myo1a (myosin IA)
- Myo1b (myosin IB)
- Myo1c (myosin IC)
- Myo1d (myosin ID)
- Myo1e (myosin IE)
- Myo1f (myosin IF)
- Myo1g (myosin IG)
- Myo1h (myosin 1H)
- Myo3a (myosin IIIA)
- Myo3b (myosin IIIB)
- Myo5a (myosin VA)
- Myo5b (myosin VB)
- Myo5c (myosin VC)
- Myo6 (myosin VI)
- Myo7a (myosin VIIA)
- Myo7b (myosin VIIB)
- Myo9a (myosin IXa)
- Myo9b (myosin IXb)
- Ttn (titin)
